Gene set: GC B CELL U133PLUS
Species: Homo sapiens
Database: SignatureDB (Staudt laboratory)

Genes (330):
A4GALT, ABCA11P, ACTR2, ACY3, AFF2, AICDA, AIF1, AIM2, ALPK1, ANK1, ANKRD36BP2, ZFAND4, AP4S1, APLN, ARHGAP19, ARHGAP44, ARHGEF37, ARL5B, ASAP3, ASB2, ATP8A1, BCAS4, BCL6, BCL7A, BFSP2, BICD1, BMP7, BPTF, BRWD1, BTN1A1, BTNL9, LACC1, KDF1, SHLD1, MAP3K7CL, AKAP19, HMCES, CFAP299, SMIM14, SMIM20, FDCSP, LINC02901, SUGCT, DOCK8-AS1, CADPS, CALR4P, CAMK2B, CCDC126, CFAP58, SVBP, CCDC69, CCDC88A, CCNB2, CD180, CD27, CD38, CD80, CD86, CDK13, CECR7, CLIC5, CLIP2, CLIP4, CMPK2, COTL1, CR1L, CR2, CTNNBIP1, CTPS2, CYP39A1, DAAM1, DBNL, DCK, DCN, DENND1B, DENND2D, GSDME, DHRS9, DNASE1, DOCK9, DOK3, DOK7, E2F5, EHD3, ELL3, EML6, ENO2, EPS15, EPSTI1, ETS1, EXT1, OTULIN, ZBED11, FANCA, FCRLB, FGD6, FHOD3, FKBP15, LINC00487, FLJ46365, FOLR2, FRZB, GBA3, GCSAM, GCNT2, GDPD5, GGA2, ADGRG5, GPR160, GPR34, GPR82, GRAMD4, GSN, MACROH2A1, HAUS8, VPS37A, PUDP, HECW2, HEMGN, HERC4, HOPX, HS2ST1, HSPA12A, IFT25, HTR3A, IGF2BP3, IGHV5-78, IGSF10, IGSF22, IKZF1, IL1RN, IFNLR1, ILDR1, ITGAE, ITPRIPL2, KATNAL1, KCNJ1, KCNK12, KCNMA1, KCNMB4, KCNN3, TMEM131L, CRACD, KLC1, KLF12, KLHL29, KLHL6, KLRC4-KLRK1, KLRK1, KRT13, LANCL1, LHFPL6, LHFPL2, LMO2, LNPEP, LOC100130458, LOC100133039, LOC100291666, LOC100505501, LOC100505519, LOC100506453, LOC100506629, LOC100507006, LOC100507616, LOC150519, LOC150568, LOC254559, LOC285286, LOC400099, LOC645954, BORCS8-MEF2B, LOC96610, LOXL2, LPP, IRAG2, LRRC37A, LRRK1, LYPLAL1, MAML3, MAP4K4, MARK3, MBD4, MCTP2, MED12L, MET, MFHAS1, BFSP2-AS1, MGC70870, MIXL1, KMT2A, MME, MNS1, MOB1A, MS4A7, MTA3, MTF2, MYBL1, MYEF2, MYO9A, MYRIP, NBR2, NCALD, NCOA7, NEDD9, NFYB, NINJ2, NKX6-3, NLK, NLRP2, NPAS1, OGG1, P2RY12, PACSIN1, PAG1, PCDHGC3, PDGFD, PEG10, PEX5, PIK3CG, PIP, PIP4K2A, PITPNC1, PKHD1L1, PLEKHF2, PLXNB2, PNKD, POLD4, POLH, POU4F1, PPP3CB, PRDM15, PRKCD, PRPSAP2, PSIP1, PTAFR, PTK2, PTPN18, PTPRS, PUS10, PXK, RAD17, RAPGEF5, RBM6, RCBTB2, RECQL5, RGS13, RNF144B, RNFT2, RPRD1B, RRAS2, RSAD2, SNX29P2, S100A7, S1PR2, SCRN1, SDR16C5, SEC14L1, SEMA4A, SERPINA9, SGMS1, SGPP1, SH3KBP1, SLC15A4, SLC16A6, SLC1A1, SLC2A5, SLC30A4, SLC4A8, SMPDL3A, SOCS1, SOX5, SPAG16, SPINK2, SPRED2, SPRR2A, SPRR2B, SPRR3, SSBP2, ST14, STAG3, STAP1, STK17B, STX7, STXBP6, SUSD3, SYBU, SYK, SYNE2, SYPL1, SYT11, SYTL2, SYTL4, TBC1D2, TEC, TERF2, TEX9, TGM2, TIA1, TIAM2, TMED6, TMED8, TMEM108, TMEM163, TNFSF10, TNFSF8, TOX, TRANK1, TRIM14, TRIM59, TTLL3, TXLNB, UBE2J1, USP53, USP6NL, VAMP1, VNN2, VNN3P, VPREB3, CFAP251, WIPF1, WWOX, XKR6, ZBTB14, ZNF141, ZNF280D, ZNF581, ZNF594, ZNF70, ZNF718, ZNF827
